Organism: Mus musculus
Source: Alliance of Genome Resources curated wild-type expression
Aspect: anatomical structure

Genes expressed here (38):
- Bak1 (BCL2-antagonist/killer 1): (TS15, RNA in situ) PMID:29775594
- Bax (BCL2-associated X protein): (TS15, RNA in situ) PMID:29775594
- Bmp6 (bone morphogenetic protein 6): (TS13, RNA in situ) PMID:9056639
- Cd44 (CD44 antigen): (TS17, immunohistochemistry) PMID:7507029
- Col2a1 (collagen, type II, alpha 1): (TS19, RNA in situ) PMID:9119111
- Crabp2 (cellular retinoic acid binding protein II): (TS15, RNA in situ) PMID:1333403
- Eftud2 (elongation factor Tu GTP binding domain containing 2): (TS15, RNA in situ) PMID:31276534
- Emx1 (empty spiracles homeobox 1): (TS19, immunohistochemistry) PMID:8843394
- Esrp1 (epithelial splicing regulatory protein 1): (TS15, RNA in situ) PMID:23233200
- Etv5 (ets variant 5): (TS15, RNA in situ) PMID:11578874
- Eya1 (EYA transcriptional coactivator and phosphatase 1): (TS15, RNA in situ) PMID:9006082
- Fgf8 (fibroblast growth factor 8): (TS15, RNA in situ) PMID:11960706
- Foxi3 (forkhead box I3): (TS14, RNA in situ) PMID:23441037
- Gad1 (glutamate decarboxylase 1): (TS15, RNA in situ) PMID:11178105
- Gcm2 (glial cells missing homolog 2): (TS15, RNA in situ) PMID:11335122
- Gdnf (glial cell line derived neurotrophic factor): (TS15, RNA in situ) PMID:12399307; (TS14, RNA in situ) PMID:12399307
- Il17rd (interleukin 17 receptor D): (TS16, RNA in situ) PMID:11960706
- Isl1 (ISL1 transcription factor, LIM/homeodomain): (TS15, knock-in reporter) PMID:23906961
- Jag1 (jagged 1): (TS15, immunohistochemistry) PMID:33505317; (TS15, RNA in situ) PMID:33505317
- Kit (Kit proto-oncogene receptor tyrosine kinase): (TS15, RNA in situ) PMID:1699718
- Mpzl2 (myelin protein zero-like 2): (TS16, RNA in situ) PMID:17362876
- Nkx2-3 (NK2 homeobox 3): (TS13, RNA in situ) PMID:12141427; (TS14, RNA in situ) PMID:12141427
- Nkx2-6 (NK2 homeobox 6): (TS16, RNA in situ) PMID:9545560; (TS17, RNA in situ) PMID:9545560; 5 more
- Ntn1 (netrin 1): (TS17, RNA in situ) PMID:10381568
- Pax1 (paired box 1): (TS19, RNA in situ) PMID:15680353; (TS15, RNA in situ) PMID:8155581; 3 more
- Pax9 (paired box 9): (TS15, RNA in situ) PMID:24650709; (TS14, RNA in situ) PMID:24650709
- Pdgfc (platelet-derived growth factor, C polypeptide): (TS15, RNA in situ) PMID:10960785
- Plet1 (placenta expressed transcript 1): (TS17, RNA in situ) PMID:18195351; (TS15, RNA in situ) PMID:18195351; 1 more
- Podxl (podocalyxin-like): (TS15, immunohistochemistry) PMID:15701716
- Rai1 (retinoic acid induced 1): (TS17, knock-in reporter) PMID:15746153
- Rbm47 (RNA binding motif protein 47): (TS15, RNA in situ) PMID:24916387
- Rhou (ras homolog family member U): (TS15, RNA in situ) PMID:21903671
- S1pr1 (sphingosine-1-phosphate receptor 1): (TS19, RNA in situ) PMID:18924241
- Sp5 (trans-acting transcription factor 5): (TS13, RNA in situ) PMID:11071760; (TS18, RNA in situ) PMID:11071760
- Spry2 (sprouty RTK signaling antagonist 2): (TS16, RNA in situ) PMID:11960706
- Stra6 (stimulated by retinoic acid gene 6): (TS15, RNA in situ) PMID:9203140
- Tbx1 (T-box 1): (TS15, RNA in situ) PMID:19235731; (TS17, knock-in reporter) PMID:12950083
- Tgfbr2 (transforming growth factor, beta receptor II): (TS17, RNA in situ) PMID:8541216

Further genes annotated to more specific terms (103):
- Aff2 (AF4/FMR2 family, member 2)
- Angpt2 (angiopoietin 2)
- Atp5f1a (ATP synthase F1 subunit alpha)
- Barx1 (BarH-like homeobox 1)
- Barx2 (BarH-like homeobox 2)
- Bmp2 (bone morphogenetic protein 2)
- Bmp4 (bone morphogenetic protein 4)
- Casp3 (caspase 3)
- Casr (calcium-sensing receptor)
- Ccl21a (C-C motif chemokine ligand 21 (serine))
- Ccl21b (C-C motif chemokine ligand 21B (leucine))
- Ccl21c
- Ccl25 (C-C motif chemokine ligand 25)
- Ccn2 (cellular communication network factor 2)
- Cdkn1a (cyclin dependent kinase inhibitor 1A)
- Cks2 (CDC28 protein kinase regulatory subunit 2)
- Cyp26a1 (cytochrome P450, family 26, subfamily a, polypeptide 1)
- Daam1 (dishevelled associated activator of morphogenesis 1)
- Dll1 (delta like canonical Notch ligand 1)
- Dll4 (delta like canonical Notch ligand 4)
- Edn1 (endothelin 1)
- Eef1g (eukaryotic translation elongation factor 1 gamma)
- Elovl2 (ELOVL fatty acid elongase 2)
- Epha2 (Eph receptor A2)
- Ephb4 (Eph receptor B4)
- Eya4 (EYA transcriptional coactivator and phosphatase 4)
- Fgf10 (fibroblast growth factor 10)
- Fgf15 (fibroblast growth factor 15)
- Fgf3 (fibroblast growth factor 3)
- Fgf4 (fibroblast growth factor 4)
- Fgf7 (fibroblast growth factor 7)
- Fgfr2 (fibroblast growth factor receptor 2)
- Fn1 (fibronectin 1)
- Foxe1 (forkhead box E1)
- Foxf1 (forkhead box F1)
- Foxg1 (forkhead box G1)
- Foxn1 (forkhead box N1)
- Gata3 (GATA binding protein 3)
- Gbx2 (gastrulation brain homeobox 2)
- Glmn (glomulin, FKBP associated protein)
- Hes1 (hes family bHLH transcription factor 1)
- Hnrnpf (heterogeneous nuclear ribonucleoprotein F)
- Hoxa3 (homeobox A3)
- Hoxb1 (homeobox B1)
- Igf1 (insulin-like growth factor 1)
- Igf1r (insulin-like growth factor I receptor)
- Igf2 (insulin-like growth factor 2)
- Il7 (interleukin 7)
- Irs4 (insulin receptor substrate 4)
- Itga6 (integrin alpha 6)
- Itgb1 (integrin beta 1 (fibronectin receptor beta))
- Itgb4 (integrin beta 4)
- Lmo2 (LIM domain only 2)
- Mafb (MAF bZIP transcription factor B)
- Mir205hg (Mir205 host gene)
- Mki67 (antigen identified by monoclonal antibody Ki 67)
- Mvb12b (multivesicular body subunit 12B)
- Nbl1 (NBL1, DAN family BMP antagonist)
- Ndufv1 (NADH:ubiquinone oxidoreductase core subunit V1)
- Nedd4 (neural precursor cell expressed, developmentally down-regulated 4)
- Neurod1 (neurogenic differentiation 1)
- Nkx2-5 (NK2 homeobox 5)
- Nodal (nodal growth differentiation factor)
- Nog (noggin)
- Osr2 (odd-skipped related 2)
- Otx2 (orthodenticle homeobox 2)
- Pbx1 (pre B cell leukemia homeobox 1)
- Pcsk6 (proprotein convertase subtilisin/kexin type 6)
- Pdgfra (platelet derived growth factor receptor, alpha polypeptide)
- Pla2g7 (phospholipase A2, group VII (platelet-activating factor acetylhydrolase, plasma))
- Prl8a2 (prolactin family 8, subfamily a, member 2)
- Prrx2 (paired related homeobox 2)
- Ptch1 (patched 1)
- Pth (parathyroid hormone)
- Ptpn18 (protein tyrosine phosphatase, non-receptor type 18)
- Ptprc (protein tyrosine phosphatase receptor type C)
- Ptprm (protein tyrosine phosphatase receptor type M)
- Rarb (retinoic acid receptor, beta)
- Rdh10 (retinol dehydrogenase 10 (all-trans))
- Rhob (ras homolog family member B)
- Rhox4b (reproductive homeobox 4B)
- Rspo2 (R-spondin 2)
- Sema3d (sema domain, immunoglobulin domain (Ig), short basic domain, secreted, (semaphorin) 3D)
- Sema3f (sema domain, immunoglobulin domain (Ig), short basic domain, secreted, (semaphorin) 3F)
- Shh (sonic hedgehog signaling molecule)
- Six2 (sine oculis-related homeobox 2)
- Sox2 (SRY (sex determining region Y)-box 2)
- Sox3 (SRY (sex determining region Y)-box 3)
- Spink8 (serine peptidase inhibitor, Kazal type 8)
- Spred2 (sprouty-related EVH1 domain containing 2)
- Tbata (thymus, brain and testes associated)
- Tecr (trans-2,3-enoyl-CoA reductase)
- Tgfb2 (transforming growth factor, beta 2)
- Tle4 (transducin-like enhancer of split 4)
- Vgll2 (vestigial like family member 2)
- Wnt10a (WNT family member 10A)
- Wnt10b (WNT family member 10B)
- Wnt11 (WNT family member 11)
- Wnt3 (WNT family member 3)
- Wnt4 (WNT family member 4)
- Wnt7a (WNT family member 7A)
- Wnt7b (WNT family member 7B)
- Zfp9 (zinc finger protein 9)

Structure: branchial pouch
Identifier: EMAPA:32752
Parent terms: part of branchial arch
Child terms with annotated genes: 1st branchial pouch (44); 2nd branchial pouch (39); 3rd branchial pouch (94); 4th branchial pouch (25); branchial pouch endoderm (44)
